Organism: Mus musculus
Source: miEAA, miRTarBase mature

microRNAs (1):
mmu-miR-1a-3p

microRNA set: Myh6
